Gene set: Germ cell:Undefined
Species: Homo sapiens
Database: Enrichr library CellMarker Augmented 2021
Set type: marker genes of a cell type
Resource: http://biocc.hrbmu.edu.cn/CellMarker/

Genes (27):
- DAZL (deleted in azoospermia like)
- DDX4 (DEAD-box helicase 4)
- EGFR (epidermal growth factor receptor)
- FABP9 (fatty acid binding protein 9)
- GAPDHS (glyceraldehyde-3-phosphate dehydrogenase, spermatogenic)
- KIT (KIT proto-oncogene, receptor tyrosine kinase)
- KLF17 (KLF transcription factor 17)
- MAGEA4 (MAGE family member A4)
- MEA1 (male-enhanced antigen 1)
- MSI1 (musashi RNA binding protein 1)
- NR6A1 (nuclear receptor subfamily 6 group A member 1)
- PIWIL1 (piwi like RNA-mediated gene silencing 1)
- PIWIL2 (piwi like RNA-mediated gene silencing 2)
- PIWIL4 (piwi like RNA-mediated gene silencing 4)
- PODXL (podocalyxin like)
- POU5F1 (POU class 5 homeobox 1)
- PRDM1 (PR/SET domain 1)
- RBMY1A1 (RNA binding motif protein Y-linked family 1 member A1)
- SCARA5 (scavenger receptor class A member 5)
- TDRD1 (tudor domain containing 1)
- TDRKH (tudor and KH domain containing)
- TESMIN (testis expressed metallothionein like protein)
- TEX101 (testis expressed 101)
- TEX11 (testis expressed 11)
- TEX19 (testis expressed 19)
- TFAP2C (transcription factor AP-2 gamma)
- ZAR1 (zygote arrest 1)
